Organism: Homo sapiens
Source: Probes & Drugs

Targets (5):
- ABL1 (ABL proto-oncogene 1, non-receptor tyrosine kinase): biochemical pActivity 5.44
- CDK1 (cyclin dependent kinase 1): biochemical pActivity 5.35
- EGFR (epidermal growth factor receptor): biochemical pActivity 8.7; cellular pActivity 6.1
- PRKCA (protein kinase C alpha): biochemical pActivity 5.44
- SRC (SRC proto-oncogene, non-receptor tyrosine kinase): biochemical pActivity 5.31

Compound: PD083672
